Transcription factor: ZNF573 (zinc finger protein 573)
Species: Homo sapiens
Database: ChEA3 tissue library, liver
Content: genes co-expressed with the factor in samples of this tissue

Co-expressed genes (300):
KIF27, PRR4, OSGEPL1, SMG1P6, HMBOX1, ERCC8, UBE2Q2P2, RP11-551L14.4, CTD-2026D20.3, ZNF583, CREB1, RP11-58E21.1, ZNF19, RP11-252A24.2, SLC71A3P, RP11-834C11.7, PUS7L, CASP8AP2, PRPF18, DCP1A, KRT18P31, GS1-114I9.3, SUGT1, INSL6, METTL6,
ZNF267, ZNF891, CTB-20D2.1, NKAPP1, RRN3P2, NFATC3, ERCC6L2, CTC-250P20.2, PARGP1, EFCAB3, RP11-381O7.3, BMS1P2, ZCCHC7, SRP54-AS1, PPP1R2, C3orf38, STX17, ANKRD20A3P, PHB1P12, RP11-174O3.3, AC009120.3, ANKRD18CP, CCDC150P1, NT5C1B, RPL23AP34,
RP11-33B1.1, UBE2Q2P1, LRIF1, RP11-848P1.9, PPP2R2B, RP11-15H20.8, EEF1DP2, ANKRD20A5P, ZNF718, PRIM2, GPN1, FRG1HP, ALG10, FBXL13, BP-2189O9.2, GNRHR, AC092835.2, LINC00674, RP11-458D21.5, USP3, IFT38, BMS1P4, AC092798.2, DFFBP1, FDPSP3,
SMIM8, DNM1P51, GUSBP1, MED6, KRT18P7, ZNF490, ZNF404, UHRF2P1, RP11-177B4.1, RP11-111F5.5, SUGT1P3, RP11-206L10.8, TAS2R12P, KIF9, MAGI2, MRPS31P4, WDR89, ZNRF2P2, RP11-146B14.1, CEP164P1, TRGV2, METTL15, LRRC74BNL, RP11-231C14.6, FKBP4P1,
CCDC200, OAZ3, HAPSTR1, OR2C3, SHQ1, RP11-274B21.13, RP11-464D20.2, TPTE2P5, RP4-777O23.3, BRI3BP, CTD-3105H18.18, MTERF1, CSNK2A3, TIMM23B, SMAD1, OR2A1, ERICH6, PLEKHM3, ROCK1, DTWD1, HMGN2P35, RBBP4P2, PARG, POLR1HASP, PDPK2P,
RP11-303G3.6, LRRC37A15P, HMGN2P28, ZNF345, LRTM3, RP11-100G15.12, MNAT1, ZNF566, SETMAR, CSPG4P11, TSTD3P, RP11-478C6.2, ARMH4, NLRP3P1, VDAC1P8, XX-CR54.1, LCORL, AC018804.6, GLUD1P3, SLC30A5, CSPG4P5, DNAJB13, MATN1, OBI1, NBPF5P,
CC2D2B, AC093642.5, EEF1DP7, RP3-465N24.5, RP11-27I1.4, SUGT1P2, RP11-204M4.2, RP11-343C2.9, RP11-17M15.2, RP1-37E16.12, RP11-1036E20.7, AC156455.2, CA5B, PCBP2P1, DNAAF4, RP11-403F21.4, SPDYE1, MIPEPP3, CSNK1G1, CTD-2207L17.1, AC004381.8, DNAI4, CCDC196, EDRF1, GAN,
ADRB3, SEPTIN7P6, PDZK1P1, RP11-214K3.25, RP3-449O17.1, API5P2, RP11-123K3.4, ZNF839P1, RP5-1173I20.1, SUGT1P1, ULK4P2, TMEM231, RP11-23J9.7, HLA-L, ANKRD20A17P, ADAD2, ULK4P1, GJA9, ZNF512, OR6E1P, RP11-497H16.7, GTF2IP7, TUBAP4, NOL10, AC243587.1,
HMGN2P5, FBXL22, RP11-815J4.6, AMD1P4, RP11-104G3.2, HMGN2P20, ZNF141, PDXDC2P, OR5AK2, YWHAEP7, UCHL3, RP11-64D22.5, ADIPOQ, POLR1H, PKD1L3, RP11-382B18.5, HLA-DPB2, RAB11FIP2, AP002884.2, SGO1, SYNJ2BP-COX16, RP11-74C1.2, RP11-407P15.1, ZNF969P, SMURF2P1,
RPS10P16, SCAMP1, RP11-262H14.11, NLRP11, RP11-467J12.4, RPL13AP6, SPECC1L-ADORA2A, RP11-73B2.6, CTC-308K20.4, RNF2P1, RP11-553K23.2, ZNF518A, RP11-119J18.1, INO80D, TEX12, ATCAY, AC005779.2, ENPP7P7, RP11-475I24.9, CHRNB2, TMEM209, BP-2171C21.2, WRN, RAB40A, PFN1P6,
ANTXRLP1, RP11-307N16.6, RP11-55J15.2, MED27, FAM91A1, RP11-697N18.3, SPDYE18, GS1-259H13.13, FAM216A, RP11-453E17.3, CCDC179, YTHDF3, RPL23AP32, MRPS31P5, RBM8B, IFT70B, CDC14A, SAA2-SAA4, HNRNPA1P62, CD99P1, OR5AK1P, RP5-1021I20.4, ALG1L2, ZBTB32, OR8T1P,
FXYD6-FXYD2, RP11-58C22.1, SVIL2P, ANKRD7, RP11-1277A3.2, PRR13P2, FER1L5, PGA5, RPL23AP57, FADS2B, CTD-2313N18.7, AC007228.8, TRGV3, MCPH1, ZNF845, ZFP90, RP5-1099D15.1, RP11-1221G12.2, LRP2BP, SLC25A52, AC130709.1, PFN1P3, HNRNPCP2, NBPF1, RP11-403I13.4
